Organism: Homo sapiens
Source: Harmonizome dataset COMPARTMENTS Text-mining Protein Localization Evidence Scores
Set type: cellular component
Association: protein-cellular component associations from automated text-mining of biomedical literature
Measurement: association by text-mining

Genes (12):
- CECR2 (CECR2 histone acetyl-lysine reader)
- ALX1 (ALX homeobox 1)
- LIF (LIF interleukin 6 family cytokine)
- NFATC2IP (nuclear factor of activated T cells 2 interacting protein)
- EYA1 (EYA transcriptional coactivator and phosphatase 1)
- GSAP (gamma-secretase activating protein)
- PPARGC1B (PPARG coactivator 1 beta)
- SIX1 (SIX homeobox 1)
- CERT1 (ceramide transporter 1)
- ABCA1 (ATP binding cassette subfamily A member 1)
- MGAM (maltase-glucoamylase)
- LYZ (lysozyme)

Set: cerf complex
An ISWI complex that contains an ATPase subunit of the ISWI family (specifically SNF2L in mammals, which contain two ISWI homologs) and a CECR2 homolog. In mammals, CERF is involved in regulation of transcription from RNA polymerase II promoters. (Gene Ontology, GO_0090537)
